pyrimidine ribonucleotide biosynthetic process
Canis lupus familiaris, Gene Ontology annotations

The chemical reactions and pathways resulting in the formation of a pyrimidine ribonucleotide, a compound consisting of nucleoside (a pyrimidine base linked to a ribose sugar) esterified with a phosphate group at either the 3' or 5'-hydroxyl group of the sugar.

Identifier: GO:0009220
Synonyms: pyrimidine ribonucleotide anabolism; pyrimidine ribonucleotide biosynthesis; pyrimidine ribonucleotide formation; pyrimidine ribonucleotide synthesis
Parent terms: is a pyrimidine nucleotide biosynthetic process; is a pyrimidine ribonucleotide metabolic process; is a ribonucleotide biosynthetic process
Child terms with annotated genes: UMP biosynthetic process (6); UDP biosynthetic process (4); UTP biosynthetic process (14); CTP biosynthetic process (20); CMP biosynthetic process (4); pyrimidine ribonucleotide salvage (4); CDP biosynthetic process (2)
Aspect: biological process
Evidence codes: IBA biological aspect of ancestor; IEA electronic annotation

Genes annotated directly (1):
- DHODH (dihydroorotate dehydrogenase (quinone)): involved in, IBA; IEA

Further genes annotated to more specific terms (23):
NME9, NME6, A0A8I3PX73, NME2, NME7, UCKL1, NME4, UMPS, UCK1, CTPS2, LOC102155863, DCK, NME5, UCK2, CMPK1, CAD, CTPS1, LOC483943, A0A8I3NY31, LOC102151128, NME1, A0A8I3NNM6, LOC102156116
